pancreas epithelium
Mus musculus, Alliance of Genome Resources curated wild-type expression

Identifier: EMAPA:35645
Parent terms: is a foregut-midgut junction epithelium; part of pancreas
Child terms with annotated genes: pancreas branching epithelium tip (97); pancreas branching epithelium trunk (84)
Aspect: anatomical structure

Genes expressed here (319):
- 2310030G06Rik: (TS22, RNA in situ) PMID:18554416
- Acadl: (TS22, RNA in situ) PMID:18554416
- Acly: (TS22, RNA in situ) PMID:18554416
- Acta2: (TS22, RNA in situ) PMID:18554416
- Actc1: (TS22, RNA in situ) PMID:18554416
- Actl6a: (TS22, RNA in situ) PMID:18554416
- Adamts16: (TS22, RNA in situ) PMID:18554416
- Aebp2: (TS22, RNA in situ) PMID:21362171
- Akap9: (TS22, RNA in situ) PMID:18554416
- Akr1c12: (TS22, RNA in situ) PMID:18554416
- Akr1c13: (TS22, RNA in situ) PMID:18554416
- Akr1c19: (TS22, RNA in situ) PMID:21362171
- Aldh1b1: (TS22, RNA in situ) PMID:18554416; (TS20, immunohistochemistry) PMID:23142317; 2 more
- Ambp: (TS22, RNA in situ) PMID:18554416
- Amy: (TS23, immunohistochemistry) PMID:20170518
- Ano9: (TS22, RNA in situ) PMID:18729231
- Anpep: (TS22, RNA in situ) PMID:18554416
- Anxa4: (TS22, RNA in situ) PMID:18554416
- Ap1g2: (TS22, RNA in situ) PMID:18554416
- Asxl2: (TS22, RNA in situ) PMID:18554416
- Atp2a2: (TS22, RNA in situ) PMID:18554416
- Axin2: (TS21, knock-in reporter) PMID:18452912; (TS23, knock-in reporter) PMID:18452912
- Azin1: (TS22, RNA in situ) PMID:18554416
- Bcap29: (TS22, RNA in situ) PMID:18554416
- Bex1 (brain expressed X-linked 1): (TS21, RNA in situ) PMID:33100228
- Bex2: (TS22, RNA in situ) PMID:18554416; (TS21, RNA in situ) PMID:33100228
- Bex3: (TS21, RNA in situ) PMID:33100228
- Bex4: (TS21, RNA in situ) PMID:33100228
- Bicc1: (TS20, immunohistochemistry) PMID:24594709
- Bsg: (TS23, RNA in situ) PMID:9639355
- C2cd4c: (TS22, knock-in reporter) PMID:27349930
- Calm1: (TS22, RNA in situ) PMID:18554416
- Calm2 (calmodulin 2): (TS22, RNA in situ) PMID:18554416
- Capsl: (TS22, RNA in situ) PMID:18554416
- Card10: (TS22, RNA in situ) PMID:18554416
- Casp3: (TS20, immunohistochemistry) PMID:31323030; (TS22, immunohistochemistry) PMID:31323030; 1 more
- Cblc: (TS22, RNA in situ) PMID:18554416
- Ccdc198: (TS22, RNA in situ) PMID:18554416
- Cchcr1: (TS22, RNA in situ) PMID:18554416
- Cd2ap: (TS22, RNA in situ) PMID:18554416
- Cdc26: (TS22, RNA in situ) PMID:18554416
- Cdh1: (TS20, immunohistochemistry) PMID:31323030; (TS20, immunohistochemistry) PMID:23142317; 17 more
- Cdk11b: (TS22, RNA in situ) PMID:18554416
- Cdkn1c: (TS20, immunohistochemistry) PMID:16899237
- Cenph: (TS22, RNA in situ) PMID:18554416
- Cgn (cingulin): (TS22, RNA in situ) PMID:18554416
- Chd3: (TS22, RNA in situ) PMID:18554416
- Chga: (TS22, immunohistochemistry) PMID:23471965
- Chtf18: (TS22, RNA in situ) PMID:18554416
- Cited1: (TS22, RNA in situ) PMID:18554416
- Cldn1 (claudin 1): (TS20, immunohistochemistry) PMID:22275141
- Cldn3: (TS23, immunohistochemistry) PMID:22275141
- Cldn9 (claudin 9): (TS22, RNA in situ) PMID:18554416
- Cnih1: (TS22, RNA in situ) PMID:18554416
- Cnot6l: (TS22, RNA in situ) PMID:18554416
- Coq7: (TS22, RNA in situ) PMID:18554416
- Cpa1: (TS21, immunohistochemistry) PMID:21909240; (TS22, immunohistochemistry) PMID:16434237
- Creb3l1: (TS22, RNA in situ) PMID:21362171
- Csrp1: (TS22, RNA in situ) PMID:18554416
- Ctnnb1: (TS20, immunohistochemistry) PMID:18452912
- Cxadr (coxsackie virus and adenovirus receptor): (TS22, RNA in situ) PMID:18554416
- Cxcl12: (TS22, RNA in situ) PMID:20003423
- Cxcr4: (TS22, RNA in situ) PMID:20003423
- Cyp4f13: (TS22, RNA in situ) PMID:18554416
- Cyp4v3: (TS22, RNA in situ) PMID:18554416
- Dad1: (TS22, RNA in situ) PMID:18554416
- Dap: (TS22, RNA in situ) PMID:18554416
- Dcaf17: (TS22, RNA in situ) PMID:18554416
- Ddost: (TS22, RNA in situ) PMID:18554416
- Derl1: (TS22, RNA in situ) PMID:18554416
- Diablo: (TS22, RNA in situ) PMID:18554416
- Dicer1: (TS22, RNA in situ) PMID:18554416
- Dmd: (TS22, knock-in reporter) PMID:9626497
- Dnajc22: (TS22, RNA in situ) PMID:18554416
- Dnajc6: (TS22, RNA in situ) PMID:18554416
- Ehf: (TS22, RNA in situ) PMID:17609113
- Eif5a: (TS22, RNA in situ) PMID:18554416
- Elf3: (TS22, RNA in situ) PMID:18554416
- Emb: (TS22, RNA in situ) PMID:18554416
- Emc10: (TS22, RNA in situ) PMID:18554416
- Enpp4: (TS22, RNA in situ) PMID:18554416
- Epcam: (TS22, RNA in situ) PMID:18554416
- Erbb4: (TS20, immunohistochemistry) PMID:12399441
- Erp29: (TS22, RNA in situ) PMID:18554416
- F11r: (TS22, RNA in situ) PMID:18554416
- Faah: (TS22, RNA in situ) PMID:18554416
- Fam110c: (TS22, RNA in situ) PMID:18554416
- Fam111a: (TS22, RNA in situ) PMID:18554416
- Fam151a: (TS22, RNA in situ) PMID:18554416
- Fam241b: (TS22, RNA in situ) PMID:18554416
- Fermt1: (TS22, RNA in situ) PMID:18554416
- Ffar2: (TS22, RNA in situ) PMID:18554416
- Fgd4 (FYVE, RhoGEF and PH domain containing 4): (TS22, RNA in situ) PMID:18554416
- Fgfr2: (TS24, RNA in situ) PMID:7655084; (TS22, RNA in situ) PMID:7655084
- Fjx1: (TS22, RNA in situ) PMID:16145673
- Fkbp4: (TS22, RNA in situ) PMID:18554416
- Foxa1 (forkhead box A1): (TS22, RNA in situ) PMID:17609113
- Foxa2: (TS23, immunohistochemistry) PMID:23471965; (TS22, immunohistochemistry) PMID:23471965; 3 more
- Foxa3: (TS22, RNA in situ) PMID:18554416
- Foxd3: (TS20, immunohistochemistry) PMID:16750430; (TS23, immunohistochemistry) PMID:16750430
- Foxp4: (TS22, RNA in situ) PMID:17609113; (TS22, RNA in situ) PMID:21362171
- Fuca1 (fucosidase, alpha-L- 1, tissue): (TS22, RNA in situ) PMID:18554416
- Gc: (TS22, RNA in situ) PMID:18554416
- Gcg: (TS20, immunohistochemistry) PMID:21750032; (TS20, immunohistochemistry) PMID:12921743; 1 more
- Gcnt1: (TS22, RNA in situ) PMID:18554416
- Ghrl: (TS20, immunohistochemistry) PMID:21750032
- Gnb2: (TS22, RNA in situ) PMID:18554416
- Gpx2: (TS22, RNA in situ) PMID:18554416
- Grk3: (TS22, RNA in situ) PMID:18554416
- Gstt1: (TS22, RNA in situ) PMID:18554416
- Gstz1: (TS22, RNA in situ) PMID:18554416
- H1f3: (TS22, RNA in situ) PMID:18554416
- Habp2: (TS22, RNA in situ) PMID:18554416
- Hes1: (TS20, immunohistochemistry) PMID:12921743; (TS20, RNA in situ) PMID:14651921
- Hhex: (TS22, RNA in situ) PMID:17609113; (TS22, RNA in situ) PMID:18554416
- Hif1a: (TS23, immunohistochemistry) PMID:25186293; (TS20, immunohistochemistry) PMID:25186293; 1 more
- Hipk2: (TS22, RNA in situ) PMID:21362171
- Hmga2: (TS22, RNA in situ) PMID:18554416
- Hmgb4: (TS22, RNA in situ) PMID:17609113
- Hmgn2 (high mobility group nucleosomal binding domain 2): (TS22, RNA in situ) PMID:9727833
- Hnf1b: (TS22, RNA in situ) PMID:17609113
- Hnf4a: (TS22, RNA in situ) PMID:17609113
- Hpn: (TS22, RNA in situ) PMID:18554416
- Hypk: (TS22, RNA in situ) PMID:18554416
- Ins1: (TS22, immunohistochemistry) PMID:27349930; (TS22, immunohistochemistry) PMID:23471965; 3 more
- Ins2: (TS22, immunohistochemistry) PMID:27349930; (TS22, immunohistochemistry) PMID:23471965; 3 more
- Isl1: (TS25, immunohistochemistry) PMID:11960711
- Itga3: (TS22, RNA in situ) PMID:18554416
- Itm2b: (TS22, RNA in situ) PMID:18554416
- Jag1: (TS22, RNA in situ) PMID:9108364; (TS22, immunohistochemistry) PMID:19501159
- Jag2: (TS20, RNA in situ) PMID:14651921
- Jtb (jumping translocation breakpoint): (TS22, RNA in situ) PMID:18554416
- Kcnj11: (TS22, RNA in situ) PMID:18554416
- Kcnq1: (TS22, RNA in situ) PMID:18554416
- Kif1c: (TS22, RNA in situ) PMID:18554416
- Kifc3: (TS22, RNA in situ) PMID:18554416
- Kirrel2: (TS22, RNA in situ) PMID:18554416
- Klf5: (TS22, RNA in situ) PMID:18554416
- Krt18: (TS22, RNA in situ) PMID:18554416
- Large2 (LARGE xylosyl- and glucuronyltransferase 2): (TS22, RNA in situ) PMID:18554416
- Lars2: (TS22, RNA in situ) PMID:18554416
- Lats1: (TS23, immunohistochemistry) PMID:31323030; (TS22, immunohistochemistry) PMID:40081783
- Lats2: (TS23, immunohistochemistry) PMID:31323030; (TS22, immunohistochemistry) PMID:40081783
- Lgals3bp (lectin, galactoside-binding, soluble, 3 binding protein): (TS22, RNA in situ) PMID:18554416
- Lgi2: (TS22, RNA in situ) PMID:18554416
- Lman1: (TS22, RNA in situ) PMID:18554416
- Lrrn1 (leucine rich repeat protein 1, neuronal): (TS22, RNA in situ) PMID:18554416
- Lsm6: (TS22, RNA in situ) PMID:18554416
- Lsr (lipolysis stimulated lipoprotein receptor): (TS22, RNA in situ) PMID:17609113
- Ly6e: (TS22, RNA in situ) PMID:18554416
- Maged1: (TS22, RNA in situ) PMID:18554416
- Maml3: (TS22, RNA in situ) PMID:18554416
- Map3k12: (TS25, RNA in situ) PMID:9010475
- Mcfd2: (TS22, RNA in situ) PMID:18554416
- Mdk: (TS22, RNA in situ) PMID:18554416; (TS22, immunohistochemistry) PMID:7867507
- Meg3: (TS22, knock-in reporter) PMID:9626496; (TS22, RNA in situ) PMID:9626496
- Mettl26 (methyltransferase like 26): (TS22, RNA in situ) PMID:18554416
- Mga: (TS22, RNA in situ) PMID:18554416
- Mir214: (TS22, RNA in situ) PMID:17804764
- Mir7-1: (TS23, RNA in situ) PMID:22764048; (TS20, RNA in situ) PMID:22764048
- Mir7-2 (microRNA 7-2): (TS23, RNA in situ) PMID:22764048; (TS20, RNA in situ) PMID:22764048
- Misp: (TS22, RNA in situ) PMID:18554416
- Mmd2: (TS23, immunohistochemistry) PMID:18769639
- Mov10: (TS22, RNA in situ) PMID:18554416
- Mrpl4: (TS22, RNA in situ) PMID:18554416
- Mrpl53: (TS22, RNA in situ) PMID:18554416
- Mrps18a: (TS22, RNA in situ) PMID:18554416
- Mrps18c: (TS22, RNA in situ) PMID:18554416
- Mrps31: (TS22, RNA in situ) PMID:18554416
- Mtfp1: (TS22, RNA in situ) PMID:18554416
- Muc1 (mucin 1, transmembrane): (TS22, immunohistochemistry) PMID:20003423; (TS22, immunohistochemistry) PMID:23471965; 1 more
- Myc: (TS22, RNA in situ) PMID:2911736
- Mycbpap: (TS22, RNA in situ) PMID:18554416
- Myl2: (TS20, immunohistochemistry) PMID:31323030
- Myorg: (TS22, RNA in situ) PMID:21362171
- Naca: (TS22, RNA in situ) PMID:18554416
- Ndufb5: (TS22, RNA in situ) PMID:18554416
- Nedd4: (TS22, RNA in situ) PMID:18554416
- Neo1: (TS22, immunohistochemistry) PMID:16552762
- Nes: (TS23, immunohistochemistry) PMID:14706695
- Neurog3 (neurogenin 3): (TS22, immunohistochemistry) PMID:23471965; (TS22, immunohistochemistry) PMID:26450967; 5 more
- Nf2: (TS22, immunohistochemistry) PMID:40081783
- Nfkb1: (TS20, immunohistochemistry) PMID:31323030
- Nkx2-2: (TS22, RNA in situ) PMID:17609113
- Nkx6-1: (TS22, immunohistochemistry) PMID:27349930; (TS22, immunohistochemistry) PMID:31323030; 5 more
- Nkx6-2: (TS22, RNA in situ) PMID:17609113
- Nop58: (TS22, RNA in situ) PMID:18554416
- Nopchap1: (TS22, RNA in situ) PMID:18554416
- Notch1: (TS20, RNA in situ) PMID:14651921
- Notch2: (TS20, RNA in situ) PMID:14651921
- Nr0b2: (TS22, RNA in situ) PMID:17609113
- Nr5a2: (TS25, RNA in situ) PMID:10559496; (TS22, RNA in situ) PMID:10559496
- Nsmce1: (TS22, RNA in situ) PMID:18554416
- Ntn4: (TS22, RNA in situ) PMID:10940631
- Nup54: (TS22, RNA in situ) PMID:18554416
- Nxt1: (TS22, RNA in situ) PMID:18554416
- Odr4: (TS22, RNA in situ) PMID:18554416
- Onecut1: (TS22, RNA in situ) PMID:10825208; (TS22, RNA in situ) PMID:17609113
- Orc4: (TS22, RNA in situ) PMID:18554416
- Ostc: (TS22, RNA in situ) PMID:18554416
- Papola: (TS22, RNA in situ) PMID:18554416
- Pbld2 (phenazine biosynthesis-like protein domain containing 2): (TS22, RNA in situ) PMID:18554416
- Pbx3: (TS22, RNA in situ) PMID:16434237
- Pcbd1: (TS22, RNA in situ) PMID:18554416; (TS22, RNA in situ) PMID:21362171
- Pdia6 (protein disulfide isomerase associated 6): (TS22, RNA in situ) PMID:18554416
- Pdlim1: (TS22, RNA in situ) PMID:18554416
- Pdx1: (TS22, RNA in situ) PMID:17609113; (TS22, RNA in situ) PMID:10559496; 22 more
- Peg3: (TS22, RNA in situ) PMID:18554416
- Pfdn6: (TS22, RNA in situ) PMID:18554416
- Pitpnb: (TS22, RNA in situ) PMID:18554416
- Plagl1: (TS21, RNA in situ) PMID:21305342
- Plin2: (TS22, RNA in situ) PMID:18554416
- Pofut2: (TS22, RNA in situ) PMID:18554416
- Ppp4r1: (TS22, RNA in situ) PMID:18554416
- Ppp6c: (TS22, RNA in situ) PMID:18554416
- Prox1: (TS22, RNA in situ) PMID:17609113
- Prpf4b: (TS22, RNA in situ) PMID:18554416
- Prxl2a: (TS22, RNA in situ) PMID:18554416
- Psma1 (proteasome subunit alpha 1): (TS22, RNA in situ) PMID:18554416
- Psma7: (TS22, RNA in situ) PMID:18554416
- Psmc1: (TS22, RNA in situ) PMID:18554416
- Ptdss1: (TS22, RNA in situ) PMID:18554416
- Ptf1a: (TS25, immunohistochemistry) PMID:11960711; (TS23, immunohistochemistry) PMID:20170518; 1 more
- Ptn: (TS22, immunohistochemistry) PMID:7867507
- Ptprc: (TS22, immunohistochemistry) PMID:31323030
- Pygo1: (TS21, immunohistochemistry) PMID:18452912
- Pygo2: (TS20, immunohistochemistry) PMID:18452912; (TS23, immunohistochemistry) PMID:18452912; 1 more
- Rab3d: (TS22, RNA in situ) PMID:18554416
- Rai2: (TS22, RNA in situ) PMID:18554416
- Rap1gap2: (TS22, RNA in situ) PMID:18554416
- Rassf6: (TS22, RNA in situ) PMID:18554416
- Rflna: (TS22, RNA in situ) PMID:18554416
- Rgs11: (TS22, RNA in situ) PMID:18554416
- Rnasek (ribonuclease, RNase K): (TS22, RNA in situ) PMID:18554416
- Rorc (RAR-related orphan receptor gamma): (TS22, RNA in situ) PMID:17609113
- Rpl14: (TS22, RNA in situ) PMID:18554416
- Rpl17: (TS22, RNA in situ) PMID:18554416
- Rpn2: (TS22, RNA in situ) PMID:18554416
- Rps11: (TS22, RNA in situ) PMID:18554416
- Rps27 (ribosomal protein S27): (TS22, RNA in situ) PMID:18554416
- Rps3: (TS22, RNA in situ) PMID:18554416
- Rps7: (TS22, RNA in situ) PMID:18554416
- Rreb1 (ras responsive element binding protein 1): (TS22, RNA in situ) PMID:18554416
- Rxrg: (TS22, RNA in situ) PMID:17609113
- Sc5d: (TS22, RNA in situ) PMID:18554416
- Sdc1: (TS22, immunohistochemistry) PMID:7867507
- Sdcbp2: (TS22, RNA in situ) PMID:18554416
- Sel1l: (TS22, knock-in reporter) PMID:20170518; (TS20, knock-in reporter) PMID:20170518; 1 more
- Serpina1a: (TS22, RNA in situ) PMID:18554416
- Serpina1b: (TS22, RNA in situ) PMID:18554416
- Serpina1e: (TS22, RNA in situ) PMID:18554416
- Serpinf2: (TS22, RNA in situ) PMID:18554416
- Sfr1: (TS22, RNA in situ) PMID:18554416
- Slc16a12: (TS22, RNA in situ) PMID:18554416
- Slc31a1: (TS22, RNA in situ) PMID:18554416
- Slc38a10: (TS22, RNA in situ) PMID:18554416
- Smurf1: (TS22, RNA in situ) PMID:18554416
- Snai2: (TS25, immunohistochemistry) PMID:17185046; (TS20, immunohistochemistry) PMID:17185046; 1 more
- Son (Son DNA binding protein): (TS22, RNA in situ) PMID:18554416
- Sox4 (SRY (sex determining region Y)-box 4): (TS22, RNA in situ) PMID:21362171
- Sox9 (SRY (sex determining region Y)-box 9): (TS20, immunohistochemistry) PMID:21856296; (TS22, RNA in situ) PMID:18554416; 5 more
- Spint2: (TS22, RNA in situ) PMID:18554416
- Srrm1: (TS22, RNA in situ) PMID:18554416
- Ssr1: (TS22, RNA in situ) PMID:18554416
- Ssr2: (TS22, RNA in situ) PMID:18554416
- St14 (suppression of tumorigenicity 14 (colon carcinoma)): (TS22, RNA in situ) PMID:18554416
- St6galnac2: (TS22, RNA in situ) PMID:18554416
- Stk16: (TS22, RNA in situ) PMID:18554416
- Stxbp2: (TS22, RNA in situ) PMID:18554416
- Swi5: (TS22, RNA in situ) PMID:18554416
- Swt1: (TS22, RNA in situ) PMID:18554416
- Syne4: (TS22, RNA in situ) PMID:18554416
- Taf15 (TATA-box binding protein associated factor 15): (TS22, RNA in situ) PMID:18554416
- Tbk1: (TS22, RNA in situ) PMID:18554416
- Tbx2: (TS25, RNA in situ) PMID:21867776; (TS23, RNA in situ) PMID:21867776
- Tceal3 (transcription elongation factor A (SII)-like 3): (TS21, RNA in situ) PMID:33100228
- Tceal5: (TS21, RNA in situ) PMID:33100228
- Tceal8: (TS21, RNA in situ) PMID:33100228
- Tceal9 (transcription elongation factor A like 9): (TS21, RNA in situ) PMID:33100228
- Tcerg1: (TS22, RNA in situ) PMID:18554416
- Tcf25 (transcription factor 25 (basic helix-loop-helix)): (TS22, RNA in situ) PMID:18554416
- Tcf7l2: (TS22, RNA in situ) PMID:18554416; (TS22, RNA in situ) PMID:21362171
- Tgif2: (TS22, RNA in situ) PMID:17609113
- Tjp1: (TS20, immunohistochemistry) PMID:22275141; (TS22, immunohistochemistry) PMID:20003423; 2 more
- Tjp3: (TS22, RNA in situ) PMID:18554416
- Tle3: (TS22, knock-in reporter) PMID:22434868; (TS20, knock-in reporter) PMID:22434868
- Tle6: (TS22, RNA in situ) PMID:18554416
- Tm4sf4: (TS20, RNA in situ) PMID:21750032; (TS23, RNA in situ) PMID:21750032
- Tmed3: (TS22, RNA in situ) PMID:18554416
- Tmem184a: (TS22, RNA in situ) PMID:21362171
- Tmem248: (TS22, RNA in situ) PMID:18554416
- Tnk1: (TS22, RNA in situ) PMID:18554416
- Traf7: (TS22, RNA in situ) PMID:18554416
- Trmt112: (TS22, RNA in situ) PMID:18554416
- Tspan15: (TS22, RNA in situ) PMID:18554416
- Tspan6: (TS22, RNA in situ) PMID:18554416
- Ttc39a: (TS22, RNA in situ) PMID:18554416
- Txnip: (TS22, RNA in situ) PMID:18554416
- Tyms: (TS22, RNA in situ) PMID:18554416
- Ube2c (ubiquitin-conjugating enzyme E2C): (TS22, RNA in situ) PMID:18554416
- Ubxn1: (TS22, RNA in situ) PMID:18554416
- Ucp2: (TS22, RNA in situ) PMID:18554416
- Ufm1: (TS22, RNA in situ) PMID:18554416
- Ufsp2: (TS22, RNA in situ) PMID:18554416
- Uqcrfs1: (TS22, RNA in situ) PMID:18554416
- Usp46 (ubiquitin specific peptidase 46): (TS22, RNA in situ) PMID:18554416
- Vdac2 (voltage-dependent anion channel 2): (TS22, RNA in situ) PMID:18554416
- Wdr75 (WD repeat domain 75): (TS22, RNA in situ) PMID:18554416
- Wnt5a: (TS22, RNA in situ) PMID:26450967
- Wnt7b: (TS20, RNA in situ) PMID:26450967
- Wwtr1: (TS20, immunohistochemistry) PMID:31323030
- Zc2hc1c: (TS22, RNA in situ) PMID:18554416
- Zfp113: (TS22, RNA in situ) PMID:18554416
- Zfp24: (TS22, RNA in situ) PMID:18554416
- Zfp326: (TS22, RNA in situ) PMID:18554416
- Zfp473: (TS22, RNA in situ) PMID:18554416
- Zfp599: (TS22, RNA in situ) PMID:18554416
- Zfp707: (TS22, RNA in situ) PMID:18554416
- Zfp830: (TS22, RNA in situ) PMID:18554416

Further genes annotated to more specific terms (157):
Abcb9, Abcc8, Abcf2, Acp5, Adamts1, Afp, Ak3, Alg3, Alg8, Amy1, Anxa13, Aplp1, Arg1, Arhgdig, Arx, Bhlha15, Btg2, Cck, Cckar, Cda, Cdkn1a, Cel, Cela1, Cela3b, Celf3,
Ces1d, Chgb, Clps, Clu, Clxn, Copg1, Cpn1, Cryba2, Ctrb1, Ctrl, Dct, Ddc, Dhx34, Dnajc12, Dusp10, Egr1, Eif2ak3, Eif4ebp1, Entpd3, Etv5, Fh1, Fkbp11, Fos, Fxyd3, Gadd45g,
Gast, Gata4, Gch1, Gck, Gdap1l1, Glb1l2, Gnmt, Gpd2, Gpx3, Grik5, Gulo, Hap1, Hepacam2, Hes6, Hmga1, Hmgb1, Hmgb2, Hmgn3, Hsp90aa1, Hspa5, Iapp, Id1, Id2, Ide, Idh2,
Insrr, Irx2, Khsrp, Lhx1, Lrig3, Mafb, Mageh1, Mat1a, Mlxipl, Myt1, Neurod1, Noxa1, Nr2f6, Nupr1, P2rx1, P4hb, Pacrg, Pam, Pamr1, Pax4, Pax6, Pcsk1, Pcsk1n, Pcsk2, Pde1c,
Pgam2, Phf11d, Pla2g2f, Plk3, Pnliprp1, Pnliprp2, Pou3f4, Ppib, Ppp1r1a, Prodh2, Prss3b, Pyy, Rap1gap, Rbp4, Rbpjl, Reg1, Rem2, Rnase4, Rnf43, Rpl37a, Rpl7l1, Rpp14, Rrm1, S1pr3, Scg2,
Scg3, Scgn, Sdhc, Selenos, Serpina10, Serpina6, Sertad4b, Slbp, Slc25a3, Slc2a2, Slc36a1, Slc38a5, Slc7a14, Spdef, Sphkap, Spink1, Spp1, Suclg1, Surf4, Sympk, Syt13, Tekt2, Tmed6, Tor3a, Ttr,
Txnl1, Ush1c, Vdr, Vwa5b2, Xbp1, Zdhhc2, Zdhhc4
